Organism: Homo sapiens
Source: miEAA, NPInter mature

microRNAs (3):
- hsa-miR-486-3p
- hsa-miR-532-3p
- hsa-miR-766-3p

microRNA set: SMUG1
